Organism: Sus scrofa
Source: Gene Ontology annotations
Aspect: biological process
Evidence codes: IEA electronic annotation; ISS sequence or structural similarity

Genes annotated directly (3):
- NEUROG1 (neurogenin 1): involved in, IEA
- TIFAB (TIFA inhibitor): involved in, IEA
- WT1 (WT1 transcription factor): involved in, ISS

GO term: thorax and anterior abdomen determination
Specification of the central (trunk) regions of the embryo by the gap genes; exemplified in insects by the actions of the Kruppel gene product.
Identifier: GO:0007356
Parent terms: is a anterior/posterior pattern specification; part of zygotic determination of anterior/posterior axis, embryo
